Relations of Homo sapiens LEPROT in curated interaction databases, through Pathway Commons

LEPROT interacts with AQP6 (IntAct/BioGRID) [PMID 32296183]; C1GALT1 (BioGRID) [PMID 32296183]; ELAVL1 (BioGRID) [PMID 19322201]; GJA5 (IntAct/BioGRID) [PMID 32296183]; LEPR (IntAct/DIP) [PMID 18042720]; MEP1B (IntAct) [PMID 27180358]; PLPPR1 (IntAct/BioGRID) [PMID 32296183]; RHCG (IntAct) [PMID 32296183]; SLC7A1 (IntAct/BioGRID) [PMID 32296183]; SMO (IntAct/BioGRID) [PMID 28298427]; SYNGR1 (IntAct/BioGRID) [PMID 32296183]; TMEM120A (IntAct/BioGRID) [PMID 32296183]; TMEM50A (IntAct/BioGRID) [PMID 32296183]; TMEM50B (IntAct) [PMID 32296183]; TMX2 (IntAct/BioGRID) [PMID 32296183]; YIPF1 (IntAct/BioGRID) [PMID 32296183].